Transcription factor: ZNF644 (zinc finger protein 644)
Species: Homo sapiens
Database: ChEA3 tissue library, skin
Content: genes co-expressed with the factor in samples of this tissue

Co-expressed genes (300):
RIF1, APPL1, BRWD1, GPBP1, N4BP2, MATR3, ESCO1, PANK3, MED13, MGA, UBE3A, AKAP9, PHF3, SP3, SMCHD1, CHD1, RALGAPA1, RANBP2, SENP6, WAPL, OPA1, CENPC, JMJD1C, ICE2, CLASP2,
ARHGAP5, FRYL, TRIM33, DICER1, ARFGEF1, CTDSPL2, PIK3C2A, RBM27, SMARCAD1, BAZ2B, BRAF, ORC2, MRPS30, SMC6, MKLN1, UBN2, PGAP1, USP37, ZNF107, DCP2, PEX1, DNAJB14, RO60, UBR3, PTAR1,
INO80D, CEP350, OSBPL8, TPP2, CUL5, MAP3K2, ALG10B, BLTP1, KLHL24, CRYBG3, U2SURP, NHLRC2, ATF7IP, NUFIP2, MIER3, G3BP1, EIF4B, XPO4, DMXL1, USP9X, PPP4R2, ARL5A, ZNF678, SMAD5, RLIM,
ZNF24, CFAP97, PRP4K, ARHGAP42, ACAP2, ANKRD36, PREX2, LTN1, CEP192, ZNF121, ZNF770, SNX13, PBRM1, TRPM7, GABPA, PHIP, ZNF141, FGD4, ATAD2B, TAOK1, ZC3H6, ZNF525, CAND1, KRR1, PCM1,
ZNF776, RLF, ZNF91, UBR5, LRBA, DIAPH2, ZDHHC20, MARCHF7, PPM1A, BTAF1, ZBTB44, ITPR2, ZBTB37, PIK3CA, TGS1, ZNF460, DDX3X, TOP2B, WDR36, LRPPRC, KANSL1L, TAF4B, VCPIP1, PIKFYVE, SP4,
SHPRH, CCNT1, SETX, DYRK1A, CCSAP, MAP4K3, RBM12B, EPS15, SESN3, TMEM106B, HIPK3, TASOR, MIS18BP1, ZNF280D, FOXN2, RELCH, SMAD4, BCLAF1, PCF11, CREB1, MDN1, RSBN1L, HECTD1, CUL3, RICTOR,
RB1CC1, MIB1, OXR1, WDFY3, ZNF680, DENND2C, KLHL15, TET2, DDX6, MARCHF1, ANGEL2, TRAPPC8, PUS7L, LRP6, LRRC8B, ZBTB10, MAP3K1, CD2AP, RMND5A, XRN1, EPC2, AHCTF1, BMPR1A, HOMER1, ZNF148,
STRBP, SF3B1, HELZ, SPAG9, ZBTB33, PHF14, AGTPBP1, ZNF33A, ZC3H11A, CCSER1, DPH6, ZNF658, ZNF254, ELK4, ATP11B, ANKRD50, SELENOI, ZNF43, PPM1L, VPS13A, IPMK, RABGAP1L, FBXL4, ZNF354C, BRWD3,
MBTD1, ZNF626, ZNF462, DIS3, BACH1, FUBP1, CXADR, QSER1, ZNF292, RAPGEF2, LNPEP, BDP1, ARID4B, SLC35A3, TPR, MYO9A, AKAP11, WRN, USP6NL, GAPVD1, DDX18, ATG2B, MTX3, PPP4R3B, BCL2,
FAM135A, C2orf69, CHD7, TMTC3, STRN, MON2, LMBR1, PRPF40A, RAP2A, DOP1A, YES1, CASP8AP2, ELF2, KIAA1143, ATL2, RC3H1, ZNF267, ABCA5, DENND4C, SLF2, HACE1, ZMYM2, RAPGEF5, ATP7A, CASD1,
APLF, KDM6A, HEATR5B, THAP5, PDZD8, ANAPC1, FHIP1A, LIFR, FBXO28, LPP, PARG, CEP57, STAU2, SPOPL, CSDE1, ZC3H12C, ZDHHC17, GAB1, HOOK3, GNB4, DENND6A, TASOR2, SMG1P2, SECISBP2, TBC1D4,
SMARCA5, VPS13C, NUCKS1, FEM1B, SCAF11, TMEM65, FER, QKI, SLC16A10, CCDC88A, ATR, GOLGA4, TC2N, ZNF654, ZNF736, REST, AQR, CEP44, EIF3E, ANKRD12, TOGARAM1, CNOT6L, HBS1L, CCDC186, PPP6R3
